ZNF670 (zinc finger protein 670)
Homo sapiens, ChEA3 tissue library, breast

Content: genes co-expressed with the factor in samples of this tissue

Co-expressed genes (300):
RAMACL, SRFBP1, ZSCAN16, NUDCD1, ZBED8L, BORA, ZNF695, TFB2M, MAD2L1, ELP4, NUP35, RIOK2, LIN9, PNO1, ABCE1, DEPDC1B, MCMBP, PPAT, NUP54, EXOC8, CCT8, NUDT15, PPP1CC, TAF1A, NLRP11,
PRIM2, TXNDC9, TTK, ETF1, VBP1, MMADHC, KNSTRN, CHAC2, ATG3, ASNSD1, HSPA14, NANP, PLK4, PLAA, SRSF3, CEP55, TCP1, VTA1, SFR1, HAUS2, CTD-2561J22.2, RPS24P6, NUP133, SMAD5, CENPI,
TSLIG2, NPM1, HSPD1, EIF2S1, CDC25C, KIF18A, DESI2, HAT1, PDSS1, TAF1B, ZNF184, MED31, HNRNPA1L2, C4orf46, AASDHPPT, CEBPZ, EXO1, FASTKD3, LRRC40, MSH2, MRPL27, KBTBD2, ARHGAP11A, DIAPH3, ALKBH8,
PI4K2B, IFT56, ERCC6L, AC069542.1, FBXO28, POLR3F, TIGD2, ZFP69B, BRMS1L, NIPA1, BRCA1, ATP5MGP2, STIL, TFAM, MRPL39, NSL1, BUB1B, CDK1, RMI1, CKAP2, SINHCAF, CSE1L, ZNF669, HPF1, AHCTF1,
LIN54, FBXO5, NUP58, XRN2, CENPQ, WDCP, RP3-417G15.1, AC009362.2, UTP25, NEIL3, AL022067.1, DLGAP5, DNA2, FKBP4P6, RARS1, RP11-296P7.4, PCGF6, KIF23, DHX9, LBR, MAIP1, PSMA2, CTD-2313J17.3, RAMAC, DDX21,
RNGTT, MELK, NOC3L, KIF11, CCNB1, PHF6, CKS2, SLC25A32, B3GLCT, MIS12, DDX50, PIGA, C5orf24, OIP5, PBK, PPP4R3B, DEPDC1, WDR43, HASPIN, KPNA3, COPS4, SNRNP40, GLRX2, ABRAXAS2, GLMN,
PCNA, RP11-168J18.6, NUSAP1, RP11-717K11.2, CCNA2, XRCC4, RRAS2, SGO1, GLO1, CHUK, CUL2, PPP2CA, DHX15, SUCLA2, CDC23, RPL23AP35, MMGT1, CACYBP, TBCE, GLRX3, PRMT3, SUV39H2, MED30, SMIM13, KIF20A,
IMPA1, ATP7A, METAP1, GMNN, G3BP1, RP3-375P9.2, IGLVVI-22-1, RAD54B, RPS15AP32, MTFR2, ATP5F1C, C5orf34, EIF3E, SPRTN, ZW10, YBX1P10, RPS10P3, H2AZ1, HMGN4, HMGB1P25, NCAPG, COX6B1P5, KIF14, PRDX1, ZBTB6,
BUB1, ADSS2, C1QBP, OBI1, ZMYM1, RP11-474L11.5, HNRNPCL1, MYL12AP1, RP11-296E7.1, WDHD1, GPN3, FNDC8, CCDC136, RRM2, GEMIN5, E2F8, DCAF13, RP11-324J13.3, TRIM51G, DCUN1D5, BTF3L4P2, COMMD8, NLE1, GTF2F2P2, SGO2,
NOXRED1, ANAPC10, NUP153, MZT1, XRCC5, TRMT10C, LRR1, AC003045.1, RPS10P20, SMIM11B, SLBP, CIP2A, ERCC8, FH, COPS2, TRIM51DP, RPS26P34, GART, ZUP1, CLP1, TIPRL, WASHC2EP, GRSF1, RP11-403N16.5, URB2,
ERI1, CHM, ZNF280C, TIMM17A, TSNAX, THAP1, TRMT11, TRMT61B, RP11-149F8.3, NDUFB4P2, HSPE1-MOB4, NUP62CL, TNPO3, RLIG1, NLN, MICU2, TBC1D31, ZNF146, YBX1P6, PSMD4P1, ZNF92P2, TDP2, FAR2P3, SMN2, LRPPRC,
CHML, AUNIP, UBQLN1, GINS1, ABCB10, LSM11, PAK1IP1, TTC27, BCRP7, PAF1, ZNF567, G2E3, THAP12P9, CENPK, IL21R, MTMR6, MRPL53P1, ZBED8, PAICS, MRPS31P4, HNRNPC, NUF2, CCNB2, SDHD, PUS7
